Organism: Homo sapiens
Source: Harmonizome dataset GO Biological Process Annotations 2025
Set type: biological process
Association: gene-biological process associations from curated gene annotations
Measurement: association by literature curation

Genes (17):
KRTAP11-1, LONP2, PEX10, PEX12, PEX14, PEX16, PEX19, PEX2, PEX26, PEX3, PEX5, PEX6, PEX7, RAB8B, TRIM37, ZFAND6, ZNF260

Gene set: establishment of protein localization to peroxisome
The directed movement of a protein to a specific location in a peroxisome. (Gene Ontology, GO_0072663)
Link: http://amigo.geneontology.org/amigo/term/GO:0072663
